phosphoribosylaminoimidazolecarboxamide formyltransferase activity
Drosophila melanogaster, Gene Ontology annotations

Catalysis of the reaction: 10-formyltetrahydrofolate + 5'-phosphoribosyl-5-amino-4-imidazolecarboxamide = tetrahydrofolate + 5'-phosphoribosyl-5-formamido-4-imidazolecarboxamide.

Identifier: GO:0004643
Parent terms: is a hydroxymethyl-, formyl- and related transferase activity
Aspect: molecular function
Evidence codes: IBA biological aspect of ancestor; IEA electronic annotation; ISS sequence or structural similarity

Genes annotated directly (1):
- CG11089 (uncharacterized protein): enables, IEA; ISS; IBA
